Set: HP_AGENESIS_OF_MOLAR
Species: Homo sapiens
Database: MSigDB 2026.2.Hs, Human Phenotype Ontology
Description: Agenesis of molar. Agenesis of molar tooth. [https://orcid.org/0000-0002-9338-3017]
Exact source: HP:0011054

Members (14):
EDA, EDARADD, FGFR1, GREM2, IRF6, KCTD1, LRP6, MSX1, PAX9, SUMO1, TCF12, TGFA, WNT10A, WNT10B
